Organism: Caenorhabditis elegans
Source: Alliance of Genome Resources disease annotations
Evidence codes: IEA electronic annotation

Associated genes (4):
- sulp-2 (STAS domain-containing protein): implicated via orthology, IEA based on SLC26A2 (Hsa)
- sulp-3 (Sulfate permease family protein 3): implicated via orthology, IEA based on SLC26A2 (Hsa)
- sulp-4 (STAS domain-containing protein): implicated via orthology, IEA based on SLC26A2 (Hsa)
- sulp-5 (STAS domain-containing protein): implicated via orthology, IEA based on SLC26A2 (Hsa)

Further genes annotated to more specific terms (17):
cam-1, cdk-7, dbl-1, grd-1, grd-11, grd-2, hda-6, hog-1, pde-3, qua-1, rnt-1, sma-6, sqv-5, wrt-1, wrt-4, wrt-7, wrt-8

Disease: brachydactyly
A dysostosis characterized by short fingers and toes.
Identifier: DOID:0050581
Synonyms: brachydactylia; brachydactylias; brachydactylism
Parent terms: is a dysostosis; is a Congenital Limb Deformities
Child terms with annotated genes: acrocapitofemoral dysplasia (9); temtamy preaxial brachydactyly syndrome (1); brachydactyly type A1 (10); brachydactyly type A2 (3); brachydactyly type B1 (1); hypertension and brachydactyly syndrome (1); metaphyseal dysplasia-maxillary hypoplasia-brachydactyly syndrome (1); chondrodysplasia with platyspondyly, distinctive brachydactyly, hydrocephaly, and microphthalmia (1)
